Organism: Xenopus laevis
Source: Gene Ontology annotations
Aspect: molecular function
Evidence codes: IEA electronic annotation; ISS sequence or structural similarity

Genes annotated directly (1):
- mocs3.L (molybdenum cofactor synthesis 3 L homeolog): enables, ISS; IEA

Genes annotated directly: enables, IEA (16):
polm.S, polb.S, ctu2.L, rev1.L, poll.L, rev1.S, nmnat1.L, papola.L, papola.S, tut7.L, ctu1.L, trnt1.L, papolg.L, trnt1.S, tut4.L, dntt.L

Further genes annotated to more specific terms (81):
- cds1.L (CDP-diacylglycerol synthase 1 L homeolog)
- cds2.L (CDP-diacylglycerol synthase 2 L homeolog)
- cds2.S (CDP-diacylglycerol synthase 2 S homeolog)
- cmas.L (cytidine monophosphate N-acetylneuraminic acid synthetase L homeolog)
- coasy.L (Coenzyme A synthase L homeolog)
- fhit.L (fragile histidine triad L homeolog)
- fhit.S (fragile histidine triad S homeolog)
- ficd.L (FIC domain containing L homeolog)
- ficd.S (FIC domain containing S homeolog)
- flad1.L (flavin adenine dinucleotide synthetase 1 L homeolog)
- galt.S (galactose-1-phosphate uridylyltransferase S homeolog)
- gdpgp1.S (GDP-D-glucose phosphorylase 1 S homeolog)
- gmppb.L (GDP-mannose pyrophosphorylase B L homeolog)
- gmppb.S (GDP-mannose pyrophosphorylase B S homeolog)
- gphn.L (gephyrin L homeolog)
- gphn.S (gephyrin S homeolog)
- papss1.L (3'-phosphoadenosine 5'-phosphosulfate synthase 1 L homeolog)
- papss2.S (3'-phosphoadenosine 5'-phosphosulfate synthase 2 S homeolog)
- pcyt1a.L (phosphate cytidylyltransferase 1A, choline L homeolog)
- pcyt1b.S (phosphate cytidylyltransferase 1B, choline S homeolog)
- pcyt2.L (phosphate cytidylyltransferase 2, ethanolamine L homeolog)
- pnpt1.S
- pola1.S (polymerase (DNA directed), alpha 1, catalytic subunit S homeolog)
- pold1.L (polymerase (DNA directed), delta 1, catalytic subunit L homeolog)
- pole.L (polymerase (DNA directed), epsilon, catalytic subunit L homeolog)
- polg.L (polymerase (DNA) gamma, catalytic subunit L homeolog)
- polh.S (polymerase (DNA directed), eta S homeolog)
- poli.S (polymerase (DNA directed) iota S homeolog)
- polk.L (polymerase (DNA directed) kappa L homeolog)
- polq.L (polymerase (DNA directed), theta L homeolog)
- polr1a.L (polymerase (RNA) I polypeptide A L homeolog)
- polr1b.L (polymerase (RNA) I polypeptide B L homeolog)
- polr1c.L (RNA polymerase I and III subunit C L homeolog)
- polr1d.2.L (RNA polymerase I and III subunit D, gene 2 L homeolog)
- polr1h.L (RNA polymerase I subunit H L homeolog)
- polr2a.L (RNA polymerase II subunit A L homeolog)
- polr2a.S (RNA polymerase II subunit A S homeolog)
- polr2b.S (polymerase (RNA) II (DNA directed) polypeptide B, 140kDa S homeolog)
- polr2c.S (polymerase (RNA) II (DNA directed) polypeptide C, 33kDa S homeolog)
- polr2e.L (polymerase (RNA) II (DNA directed) polypeptide E, 25kDa L homeolog)
- polr2e.S (polymerase (RNA) II (DNA directed) polypeptide E, 25kDa S homeolog)
- polr2f.L (polymerase (RNA) II subunit F L homeolog)
- polr2f.S (polymerase (RNA) II subunit F S homeolog)
- polr2h.L (polymerase (RNA) II subunit H L homeolog)
- polr2h.S (polymerase (RNA) II subunit H S homeolog)
- polr2i.L (polymerase (RNA) II subunit I L homeolog)
- polr2i.S (polymerase (RNA) II subunit I S homeolog)
- polr2j.L (polymerase (RNA) II (DNA directed) polypeptide J, 13.3kDa L homeolog)
- polr2k.S (polymerase (RNA) II subunit K S homeolog)
- polr2l.L (RNA polymerase II, I and III subunit L gene 1 L homeolog)
- polr2l.S (RNA polymerase II, I and III subunit L gene 1 S homeolog)
- polr3a.L (polymerase (RNA) III (DNA directed) polypeptide A, 155kDa L homeolog)
- polr3b.S (polymerase (RNA) III (DNA directed) polypeptide B S homeolog)
- polr3d.L (polymerase (RNA) III (DNA directed) polypeptide D, 44kDa L homeolog)
- polr3h.L (polymerase (RNA) III (DNA directed) polypeptide H (22.9kD) L homeolog)
- polr3k.S (polymerase (RNA) III (DNA directed) polypeptide K, 12.3 kDa S homeolog)
- polrmt.L (polymerase (RNA) mitochondrial (DNA directed) L homeolog)
- prim1.S (DNA primase subunit 1 S homeolog)
- primpol.L (primase and DNA directed polymerase L homeolog)
- rev3l.L (REV3 like, DNA directed polymerase zeta catalytic subunit L homeolog)
- rev3l.S (REV3 like, DNA directed polymerase zeta catalytic subunit S homeolog)
- rngtt.S (RNA guanylyltransferase and 5'-phosphatase S homeolog)
- satpb.L (succinate-acetate transporter protein gene b L homeolog)
- tent2.L
- tent2.S
- tent4b.L
- tent5a.L
- tent5a.S
- tent5b.S
- tent5c.L
- tent5d.L
- tent5d.S
- tert.L (telomerase reverse transcriptase L homeolog)
- thg1l.L (tRNA-histidine guanylyltransferase 1-like L homeolog)
- uap1.L (UDP-N-acetylglucosamine pyrophosphorylase 1 L homeolog)
- uap1.S (UDP-N-acetylglucosamine pyrophosphorylase 1 S homeolog)
- uap1l1.L (UDP-N-acetylglucosamine pyrophosphorylase 1 like 1 L homeolog)
- ugp2.L (UDP-glucose pyrophosphorylase 2 L homeolog)
- ugp2.S (UDP-glucose pyrophosphorylase 2 S homeolog)
- yrdc.L (yrdC N6-threonylcarbamoyltransferase domain containing L homeolog)
- yrdc.S (yrdC N6-threonylcarbamoyltransferase domain containing S homeolog)

GO term: nucleotidyltransferase activity
Catalysis of the transfer of a nucleotidyl group from one compound (donor) to another (acceptor).
Identifier: GO:0016779
Parent terms: is a transferase activity, transferring phosphorus-containing groups
Child terms with annotated genes: polyribonucleotide nucleotidyltransferase activity (1); DNA polymerase activity (18); L-threonylcarbamoyladenylate synthase activity (3); adenylyltransferase activity (24); cytidylyltransferase activity (8); guanylyltransferase activity (6); uridylyltransferase activity (7); RNA polymerase activity (28)
